Organism: Homo sapiens
Source: Human Phenotype Ontology gene annotations

Genes with this phenotype in their diseases (3):
- B3GAT3 (beta-1,3-glucuronyltransferase 3): Larsen-like syndrome, B3GAT3 type (OMIM:245600)
- CHST3 (carbohydrate sulfotransferase 3): Larsen-like syndrome, B3GAT3 type (OMIM:245600)
- IFT122 (intraflagellar transport 122): cranioectodermal dysplasia 1 (OMIM:218330)

Phenotype: Broad distal phalanges of all fingers
Abnormally wide (broad) distal phalanx of finger of all fingers.
Identifier: HP:0009880
Synonyms: Broad outermost hand bones
Parent terms: is a Broad distal phalanx of finger
